Organism: Homo sapiens
Source: Gene Ontology annotations
Aspect: cellular component
Evidence codes: IDA direct assay; IEA electronic annotation; ISS sequence or structural similarity

Genes annotated directly (2):
- GPSM2 (G protein signaling modulator 2): located in, IDA PMID:26766442; IEA
- NUMA1 (nuclear mitotic apparatus protein 1): located in, ISS; IEA

GO term: lateral cell cortex
The region directly beneath the plasma membrane of the lateral portion of the cell.
Identifier: GO:0097575
Parent terms: is a cell cortex region; part of lateral part of cell
